microRNA set: pore complex assembly (GO:0046931)
Species: Homo sapiens
Database: miEAA, GO Annotations indirect mature

microRNAs (91):
- hsa-let-7a-5p
- hsa-miR-103a-3p
- hsa-miR-106b-5p
- hsa-miR-10a-5p
- hsa-miR-10b-5p
- hsa-miR-1200
- hsa-miR-122-5p
- hsa-miR-124-3p
- hsa-miR-125a-3p
- hsa-miR-125b-5p
- hsa-miR-130a-3p
- hsa-miR-130b-3p
- hsa-miR-130b-5p
- hsa-miR-1324
- hsa-miR-146a-3p
- hsa-miR-150-5p
- hsa-miR-155-5p
- hsa-miR-15b-5p
- hsa-miR-17-5p
- hsa-miR-182-5p
- hsa-miR-186-3p
- hsa-miR-186-5p
- hsa-miR-192-5p
- hsa-miR-19b-3p
- hsa-miR-20a-5p
- hsa-miR-20b-5p
- hsa-miR-216b-5p
- hsa-miR-218-1-3p
- hsa-miR-218-5p
- hsa-miR-2392
- hsa-miR-301a-3p
- hsa-miR-301a-5p
- hsa-miR-301b-3p
- hsa-miR-301b-5p
- hsa-miR-3167
- hsa-miR-3182
- hsa-miR-3191-5p
- hsa-miR-32-5p
- hsa-miR-330-5p
- hsa-miR-335-5p
- hsa-miR-346
- hsa-miR-3620-3p
- hsa-miR-3661
- hsa-miR-3666
- hsa-miR-378a-5p
- hsa-miR-3908
- hsa-miR-3921
- hsa-miR-3934-5p
- hsa-miR-4295
- hsa-miR-4312
- hsa-miR-4324
- hsa-miR-4426
- hsa-miR-4435
- hsa-miR-448
- hsa-miR-4490
- hsa-miR-449a
- hsa-miR-451a
- hsa-miR-4524b-3p
- hsa-miR-454-3p
- hsa-miR-4647
- hsa-miR-4653-5p
- hsa-miR-4662b
- hsa-miR-4671-3p
- hsa-miR-4682
- hsa-miR-4708-3p
- hsa-miR-4753-3p
- hsa-miR-4768-5p
- hsa-miR-4774-5p
- hsa-miR-484
- hsa-miR-500b-3p
- hsa-miR-519d-3p
- hsa-miR-520g-3p
- hsa-miR-520h
- hsa-miR-544b
- hsa-miR-615-3p
- hsa-miR-627-3p
- hsa-miR-631
- hsa-miR-640
- hsa-miR-655-3p
- hsa-miR-6778-3p
- hsa-miR-6790-3p
- hsa-miR-6809-3p
- hsa-miR-6821-3p
- hsa-miR-6833-3p
- hsa-miR-6880-3p
- hsa-miR-764
- hsa-miR-876-5p
- hsa-miR-9-3p
- hsa-miR-92a-3p
- hsa-miR-92b-3p
- hsa-miR-93-5p
